HDAC2 (Homo sapiens): relations recorded in curated interaction databases (part 2 of 2)

HDAC2 interacts with MYH10 (BioGRID) [PMID 30737378, 35831314]; MYH9 (BioGRID) [PMID 30737378, 35831314]; MYT1 (IntAct) [PMID 26949739]; NACC2 (BioGRID) [PMID 22926524]; NAP1L4 (BioGRID) [PMID 30737378]; NARS1 (IntAct/BioGRID) [PMID 23752268]; NCAPD2 (BioGRID) [PMID 35831314]; NCAPG (BioGRID) [PMID 35831314]; NCAPH (BioGRID) [PMID 35831314]; NCKIPSD (BioGRID) [PMID 30737378]; NCL (BioGRID) [PMID 30737378]; NCOR1 (DIP/BioGRID) [PMID 17468742, 35831314]; NCOR2 (IntAct/BioGRID/HPRD) [PMID 11013263, 16481466, 30737378, 35831314]; NEK7 (IntAct/BioGRID) [PMID 32707033]; NELFA (BioGRID) [PMID 30737378]; NFATC1 (IntAct/BioGRID) [PMID 19218564, 25609649]; NFE2L2 (BioGRID) [PMID 22308472]; NFKB1 (BioGRID) [PMID 17827154]; NFKBIA (BioGRID) [PMID 15536134, 32912968]; NONO (BioGRID) [PMID 18439917, 30737378]; NPC1 (BioGRID) [PMID 33144569]; NPM1 (IntAct/BioGRID) [PMID 17318229, 18073335, 21383775]; NR2C1 (BioGRID) [PMID 21670149]; NR2C2 (BioGRID) [PMID 30463901]; NR2E1 (IntAct/BioGRID) [PMID 18391013, 28420882].
HDAC2 interacts with NR3C1 (BioGRID) [PMID 10958685]; NRIP1 (BioGRID/HPRD) [PMID 15060175]; NSD2 (BioGRID) [PMID 18156491, 18172012]; NSF (BioGRID) [PMID 30737378]; NSUN2 (BioGRID) [PMID 30737378]; NTRK1 (BioGRID) [PMID 25921289]; NUDT21 (BioGRID) [PMID 22939629]; NUFIP2 (BioGRID) [PMID 30737378]; NUMA1 (IntAct) [PMID 26949739]; NUMB (BioGRID) [PMID 30737378]; NUP43 (BioGRID) [PMID 37689310]; NUPR1 (BioGRID) [PMID 32780723]; NUSAP1 (BioGRID) [PMID 30737378]; NXF1 (BioGRID) [PMID 22658674]; OBSL1 (BioGRID) [PMID 24711643]; OGT (BioGRID) [PMID 35831314]; OVOL1 (BioGRID) [PMID 17311813]; PA2G4 (BIND/IntAct/BioGRID/HPRD) [PMID 12682367, 16254079]; PABPC1 (BioGRID) [PMID 30737378]; PABPC4 (BioGRID) [PMID 30737378]; PADI4 (BioGRID) [PMID 20190809]; PAPSS1 (BioGRID) [PMID 30737378]; PAPSS2 (BioGRID) [PMID 30737378]; PARK7 (IntAct/BioGRID) [PMID 20127688]; PARP1 (BioGRID) [PMID 16204234, 20596014, 34079125].
HDAC2 interacts with PARP14 (BioGRID) [PMID 21081493]; PCGF6 (IntAct/BioGRID) [PMID 27705803, 28514442, 33961781]; PCK2 (BioGRID) [PMID 30737378]; PELP1 (BioGRID) [PMID 15456770]; PFDN2 (BioGRID) [PMID 24981860]; PFDN5 (BioGRID) [PMID 24981860]; PFKL (BioGRID) [PMID 30737378]; PFKP (BioGRID) [PMID 30737378]; PHB2 (BioGRID/HPRD) [PMID 15140878]; PHC1 (BioGRID) [PMID 22325352]; PHC2 (BioGRID) [PMID 22325352]; PHF1 (BioGRID) [PMID 24981860, 29846670]; PHF12 (IntAct/BioGRID) [PMID 24981860, 26496610, 26841866]; PHF14 (BioGRID) [PMID 35271311]; PHF20L1 (IntAct/BioGRID) [PMID 28514442]; PHF21A (IntAct/BioGRID) [PMID 12032298, 12493763, 15325272, 21258344, 23752268, 30737378 and 2 more]; PHF21B (IntAct/BioGRID) [PMID 24981860]; PIAS4 (BioGRID) [PMID 14981544]; PIMREG (IntAct/DIP) [PMID 18757745]; PKM (BioGRID) [PMID 30737378]; PKP3 (BioGRID) [PMID 30737378]; PLCH1 (BioGRID) [PMID 35831314]; PLEKHA4 (BioGRID) [PMID 31091453]; PLK1 (IntAct/BioGRID) [PMID 27173435]; PML (BioGRID/HPRD) [PMID 11259576, 18073335, 18644863, 21383775, 25812002].
HDAC2 interacts with PODXL (BioGRID) [PMID 30737378]; POLD3 (BioGRID) [PMID 30737378]; POLR3A (BioGRID) [PMID 26344197]; POPDC2 (BIND) [PMID 15619633]; PPARD (IntAct/BioGRID/HPRD) [PMID 11867749, 25241761]; PPM1H (BioGRID) [PMID 30737378]; PPP1CC (BioGRID) [PMID 30344098]; PPP1R12A (BioGRID) [PMID 35831314]; PPP1R13L (BioGRID) [PMID 30737378]; PPP1R8 (BioGRID/HPRD) [PMID 12788942]; PPP2R2A (BioGRID) [PMID 35831314]; PPP6R3 (BioGRID) [PMID 9885572]; PRC1 (BioGRID) [PMID 31586073]; PRDM1 (BioGRID) [PMID 10713181, 12626569, 19124609, 22555612, 22733990]; PRDM16 (BioGRID) [PMID 30462309]; PRDM4 (BioGRID) [PMID 15051733]; PRDM6 (BioGRID) [PMID 16537907]; PRDX1 (BioGRID) [PMID 30737378]; PRKAA1 (BioGRID) [PMID 30737378]; PRKD3 (BioGRID) [PMID 35271311]; PRKDC (BioGRID) [PMID 30737378]; PRKN (BioGRID) [PMID 35256949, 35509820]; PRMT1 (BioGRID) [PMID 35831314]; PRMT5 (BioGRID) [PMID 35831314]; PROSER2 (BioGRID) [PMID 30737378].
HDAC2 interacts with PROX1 (IntAct) [PMID 26949739]; PRPF4 (BioGRID) [PMID 35831314]; PRRC2C (BioGRID) [PMID 30737378]; PSMA1 (BioGRID) [PMID 35831314]; PSMA3 (BioGRID) [PMID 22079093]; PSMB6 (BioGRID) [PMID 35831314]; PSMC1 (BioGRID) [PMID 35831314]; PTMA (BioGRID/HPRD) [PMID 12634383]; PTPRG (BIND) [PMID 15619633]; PWWP2A (BioGRID) [PMID 24981860, 35271311]; PXK (BIND) [PMID 15619633]; PYHIN1 (BioGRID) [PMID 28077445]; QARS1 (BioGRID) [PMID 30737378]; RACGAP1 (BioGRID) [PMID 30737378]; RAD21 (BioGRID) [PMID 35831314]; RAD23A (BioGRID) [PMID 19292762]; RAF1 (IntAct/BioGRID) [PMID 36244648, 37045861]; RAI1 (BioGRID) [PMID 35271311]; RAN (BioGRID) [PMID 35831314]; RANBP9 (BioGRID) [PMID 34383978, 35833506]; RARA (BioGRID) [PMID 17318229, 18073335, 21383775]; RARB (BIND) [PMID 15619633]; RARS1 (BioGRID) [PMID 30737378]; RAVER1 (BioGRID) [PMID 30737378]; RAVER2 (BioGRID) [PMID 30737378].
HDAC2 interacts with RB1 (IntAct/DIP/BioGRID/HPRD) [PMID 10228159, 10490602, 11583987, 11593423, 17827154, 19497860]; RBBP4 (IntAct/DIP/BioGRID/HPRD) [PMID 9150135, 9790534, 9804427, 9885572, 11784859, 12091390 and 23 more]; RBBP5 (BioGRID) [PMID 35831314]; RBBP7 (IntAct/DIP/BioGRID/HPRD) [PMID 9150135, 9790534, 9885572, 11784859, 12493763, 12670868 and 20 more]; RBBP8 (BioGRID) [PMID 31636387]; RBL1 (BioGRID) [PMID 10490602]; RBM14 (BioGRID) [PMID 30737378]; RBMS3 (BIND) [PMID 15619633]; RBP1 (HPRD) [PMID 15451426]; RBPJ (IntAct/BioGRID) [PMID 25609649]; RBSN (BIND) [PMID 15619633]; RBX1 (BioGRID) [PMID 34026424]; RCBTB2 (BioGRID) [PMID 35271311]; RCHY1 (BioGRID) [PMID 31630802]; RCOR1 (IntAct/DIP/BioGRID/HPRD) [PMID 11102443, 11171972, 12032298, 12192000, 12493763, 19497860 and 11 more]; RCOR2 (IntAct/BioGRID) [PMID 21258344, 23752268, 35271311]; RCOR3 (IntAct/BioGRID) [PMID 21258344, 23752268, 24981860, 26949739, 35271311, 35831314]; RECQL4 (BioGRID) [PMID 29229926]; RELA (IntAct/BioGRID/HPRD) [PMID 10958685, 11395507, 11564889, 12138131, 12419806, 17827154 and 4 more]; REPIN1 (BioGRID) [PMID 16540471]; RERE (IntAct/BioGRID) [PMID 16481466, 21258344]; REST (IntAct/DIP/BioGRID) [PMID 17468742]; RFX3 (IntAct/BioGRID) [PMID 27173435]; RFX5 (IntAct/BioGRID/HPRD) [PMID 16464847]; RING1 (DIP) [PMID 17468742].
HDAC2 interacts with RLIM (BioGRID) [PMID 22493095]; RNF2 (DIP/BioGRID) [PMID 17468742, 24457600]; ROCK1 (BioGRID) [PMID 35271311]; RPL10 (IntAct/BioGRID) [PMID 26496610]; RPL13 (BioGRID) [PMID 30737378]; RPL14 (BioGRID) [PMID 30737378]; RPL15 (BioGRID) [PMID 30737378]; RPL18 (BioGRID) [PMID 30737378]; RPL23A (BIND) [PMID 15619633]; RPL3 (BioGRID) [PMID 30737378]; RPL4 (BioGRID) [PMID 30737378]; RPL6 (BioGRID) [PMID 30737378]; RPN1 (BioGRID) [PMID 30737378]; RPRD2 (BioGRID) [PMID 30737378]; RPS16 (BioGRID) [PMID 30737378]; RPS25 (BioGRID) [PMID 30737378]; RPS27A (BioGRID) [PMID 30737378]; RPS3 (BioGRID) [PMID 30737378]; RPS6KA1 (BioGRID) [PMID 30737378]; RPS6KA3 (BioGRID) [PMID 30737378]; RPTOR (BioGRID) [PMID 35271311]; RREB1 (IntAct/BioGRID) [PMID 21258344, 23752268, 35271311, 35831314]; RUFY1 (BioGRID) [PMID 36282215]; RUNX1 (DIP/BioGRID) [PMID 18073335, 19497860, 22498736]; RUNX1T1 (BioGRID) [PMID 11533236].
HDAC2 interacts with RUNX3 (HPRD) [PMID 15138260]; RUVBL1 (BioGRID) [PMID 35831314]; RUVBL2 (BioGRID) [PMID 19433865, 35831314]; S100A7 (BioGRID) [PMID 30737378]; S100A8 (BioGRID) [PMID 30737378]; SALL1 (BioGRID/HPRD) [PMID 11836251, 35271311]; SAMHD1 (BioGRID) [PMID 30737378]; SAP130 (IntAct/BioGRID) [PMID 9885572, 12724404, 23752268, 26949739, 35271311, 35831314]; SAP18 (BioGRID/HPRD) [PMID 9150135, 35831314]; SAP25 (BioGRID) [PMID 16449650]; SAP30 (IntAct/BioGRID/HPRD) [PMID 9150135, 9651585, 9790534, 9885572, 10444591, 11013263 and 12 more]; SAP30L (IntAct/BioGRID) [PMID 16820529, 21258344, 35271311]; SATB1 (BioGRID) [PMID 12374985]; SATB2 (BioGRID) [PMID 35271311]; SCARB2 (IntAct) [PMID 30833792]; SCHIP1 (BIND) [PMID 15619633]; SDHA (BioGRID) [PMID 30737378]; SEC13 (BioGRID) [PMID 30737378]; SENP1 (BioGRID) [PMID 22493095]; SEPTIN9 (BioGRID) [PMID 30737378]; SERPINH1 (BioGRID) [PMID 17546044]; SETDB1 (BioGRID/HPRD) [PMID 12398767]; SF1 (BioGRID) [PMID 30737378]; SFMBT1 (IntAct/BioGRID) [PMID 27705803]; SFPQ (BioGRID) [PMID 19339282].
HDAC2 interacts with SHQ1 (BIND) [PMID 15619633]; SIN3A (BIND/IntAct/BioGRID/HPRD) [PMID 9150134, 9790534, 9804427, 9885572, 10933397, 11013263 and 24 more]; SIN3B (IntAct/BioGRID/HPRD) [PMID 12670868, 15935060, 16464847, 21258344, 24981860, 26949739]; SINHCAF (IntAct/BioGRID) [PMID 22865885, 28514442, 33961781, 35271311]; SIRT1 (IntAct/BioGRID) [PMID 19343720, 34163012, 35831314]; SIRT6 (BioGRID) [PMID 24169447]; SIRT7 (BioGRID) [PMID 22586326]; SLAIN2 (BioGRID) [PMID 30737378]; SLC16A3 (BioGRID) [PMID 30737378]; SLC35F2 (BioGRID) [PMID 35271311]; SLC3A2 (BioGRID) [PMID 30737378]; SLC7A5 (BioGRID) [PMID 30737378]; SLFN11 (BioGRID) [PMID 33863777]; SMAD2 (IntAct/BioGRID) [PMID 20195357, 30737378]; SMAD4 (BioGRID) [PMID 30737378]; SMAD7 (BioGRID) [PMID 15831498, 15831516]; SMARCA2 (BioGRID/HPRD) [PMID 11238380, 12453419, 14559996, 15696166, 17255939, 35831314]; SMARCA4 (IntAct/BioGRID/HPRD) [PMID 11238380, 11784859, 12192000, 14559996, 16800816, 17255939 and 4 more]; SMARCA5 (BIND/BioGRID/HPRD) [PMID 12198550, 15775975, 22939629, 26344197, 35831314]; SMARCAD1 (BioGRID) [PMID 21549307]; SMARCB1 (BioGRID/HPRD) [PMID 11238380, 15696166, 22939629, 35271311, 35831314]; SMARCC1 (BioGRID/HPRD) [PMID 11784859, 15696166, 17255939, 35831314]; SMARCC2 (IntAct/BioGRID) [PMID 12192000, 35831314]; SMARCD2 (BioGRID) [PMID 35831314]; SMARCE1 (IntAct/BioGRID/HPRD) [PMID 12192000, 15696166, 35271311, 35831314].
HDAC2 interacts with SMC1A (BioGRID) [PMID 35831314]; SMC2 (BioGRID) [PMID 35831314]; SMC3 (BioGRID) [PMID 12198550, 35831314]; SMC4 (BioGRID) [PMID 35831314]; SMN1 (BioGRID) [PMID 14749338]; SMN2 (BioGRID) [PMID 14749338]; SMYD1 (HPRD) [PMID 11923873]; SNAI1 (IntAct/BioGRID) [PMID 14673164, 20534591, 21685935, 25314079, 34026424]; SNAI2 (BioGRID) [PMID 14673164, 30612578]; SNAI3 (BioGRID) [PMID 14673164]; SNRNP35 (HPRD) [PMID 12493763]; SNRNP40 (BioGRID) [PMID 37689310]; SNRNP70 (IntAct/BioGRID) [PMID 23752268]; SNW1 (IntAct/BioGRID/HPRD) [PMID 10644367, 20467437, 30737378]; SORBS2 (BioGRID) [PMID 30737378]; SOX2 (BioGRID) [PMID 21532573]; SOX6 (IntAct/BioGRID) [PMID 35140242]; SP1 (IntAct/BioGRID/HPRD) [PMID 12091390, 12151407, 12176973, 15713621, 16036112, 17312152 and 5 more]; SP3 (BioGRID/HPRD) [PMID 12151407, 12176973, 17548428]; SP6 (IntAct) [PMID 19088080]; SPAG9 (BioGRID) [PMID 35831314]; SPEN (HPRD) [PMID 11331609]; SPRR1B (BioGRID) [PMID 30737378]; SPRR2F (BioGRID) [PMID 30737378]; SRA1 (IntAct/BioGRID) [PMID 16595694, 20398657].
HDAC2 interacts with SRRM2 (IntAct/BioGRID) [PMID 23752268]; SRSF10 (BioGRID) [PMID 35831314]; SRSF9 (BioGRID) [PMID 22939629]; SS18 (BioGRID) [PMID 22439931]; SS18L1 (IntAct/BioGRID) [PMID 20211142]; SSBP2 (DIP) [PMID 19497860]; SSBP3 (DIP) [PMID 19497860]; SSR3 (BIND) [PMID 15619633]; SSX2 (BioGRID) [PMID 22439931]; SSX2B (BioGRID) [PMID 22439931]; STAG1 (BioGRID) [PMID 35831314]; STAG2 (BioGRID) [PMID 35831314]; STAT3 (BIND/IntAct/BioGRID/HPRD) [PMID 15653507, 25241761]; STIM1 (BioGRID) [PMID 30737378]; STIP1 (BioGRID) [PMID 33239621]; STK38 (IntAct/BioGRID) [PMID 32707033]; SUDS3 (IntAct/BioGRID) [PMID 12724404, 23752268, 24981860, 26949739, 35271311, 35831314]; SUGP1 (BioGRID) [PMID 30737378]; SUMO2 (BioGRID) [PMID 19394292]; SUV39H1 (IntAct/BioGRID/HPRD) [PMID 11788710, 12711603]; SUZ12 (IntAct/DIP/BioGRID) [PMID 19734898, 20075857, 22939629, 24981860, 26344197, 35831314]; SYK (BioGRID) [PMID 16288017]; SYMPK (BioGRID) [PMID 35831314]; SYNCRIP (BioGRID) [PMID 30737378]; TAB1 (BioGRID) [PMID 30737378].
HDAC2 interacts with TADA3 (BIND) [PMID 15619633]; TAF1 (BIND) [PMID 12808131]; TAF15 (IntAct/BioGRID) [PMID 26949739, 30737378]; TAF6 (BioGRID) [PMID 12453419, 35831314]; TAL1 (IntAct/DIP/BioGRID) [PMID 16407974, 19497860]; TARS1 (BioGRID) [PMID 30737378]; TBK1 (BioGRID) [PMID 30737378]; TBL1X (BioGRID) [PMID 30737378]; TBL1XR1 (BioGRID) [PMID 30737378]; TBX3 (BioGRID) [PMID 18245468]; TCF12 (DIP) [PMID 19497860]; TCF20 (BioGRID) [PMID 35271311]; TCF25 (BioGRID) [PMID 30737378]; TCF3 (DIP) [PMID 19497860]; TCF4 (IntAct) [PMID 26949739]; TCP1 (BioGRID) [PMID 30737378, 35271311]; TFAP4 (BioGRID) [PMID 19505873]; TFCP2 (BioGRID) [PMID 11884454]; TFDP1 (IntAct/DIP/BioGRID) [PMID 17468742, 27705803]; TFRC (BioGRID) [PMID 30737378]; TGFBR2 (BIND) [PMID 15619633]; TGIF2LX (BioGRID) [PMID 33961781]; THRA (HPRD) [PMID 10508171]; THRB (HPRD) [PMID 10508171]; TIFAB (IntAct) [PMID 32101751].
HDAC2 interacts with TIPARP (BioGRID) [PMID 35439318]; TKFC (BioGRID) [PMID 30737378]; TM4SF4 (BIND) [PMID 15619633]; TMPO (BioGRID) [PMID 30737378]; TNKS1BP1 (BioGRID) [PMID 30737378]; TNPO1 (BioGRID) [PMID 30737378]; TOP2A (BioGRID/HPRD) [PMID 11062478]; TOP2B (BioGRID) [PMID 11062478]; TOPBP1 (BIND) [PMID 15619633]; TP53 (IntAct/DIP/BioGRID/HPRD) [PMID 10777477, 14976551, 17805299, 17827154, 20190809, 20388487 and 2 more]; TP63 (BioGRID) [PMID 31591562]; TP73 (BioGRID) [PMID 17353261]; TPP2 (BioGRID) [PMID 35271311]; TPT1 (BioGRID) [PMID 28846114]; TPX2 (BioGRID) [PMID 30737378]; TRAJ56 (BioGRID) [PMID 30737378]; TREX1 (BIND) [PMID 15619633]; TRIM14 (BioGRID) [PMID 29053956]; TRIM24 (IntAct/DIP) [PMID 21531907]; TRIM25 (BioGRID) [PMID 30737378]; TRIM28 (DIP) [PMID 21531907]; TRIM29 (BioGRID) [PMID 30737378]; TRIM33 (DIP) [PMID 21531907]; TRIM67 (BioGRID) [PMID 36215168]; TRIO (BioGRID) [PMID 30737378].
HDAC2 interacts with TRPS1 (BioGRID) [PMID 30071870, 33961781, 35271311]; TSC22D3 (BioGRID) [PMID 20124407]; TUBGCP3 (BioGRID) [PMID 30737378]; TWIST1 (BioGRID) [PMID 20714342, 22457607]; TXNDC5 (IntAct/BioGRID) [PMID 23752268]; TXNIP (BioGRID) [PMID 29378950]; TXNL1 (BioGRID) [PMID 35831314]; UBA52 (BioGRID) [PMID 30737378]; UBB (BioGRID) [PMID 30737378]; UBC (BioGRID) [PMID 30737378]; UBE2E2 (BioGRID) [PMID 18073335]; UBE2H (BioGRID) [PMID 22493095]; UBE2L6 (BioGRID) [PMID 27684187]; UBE2M (BioGRID) [PMID 28581483]; UBQLN4 (BioGRID) [PMID 35271311]; UFL1 (BioGRID) [PMID 32807901]; UHRF1 (BioGRID) [PMID 31782885]; ULK3 (BioGRID) [PMID 35271311]; UNK (BioGRID) [PMID 25737280]; USP11 (BioGRID) [PMID 31504778]; USP15 (BioGRID) [PMID 35831314]; USP17L2 (BioGRID) [PMID 26617781]; USP19 (BioGRID) [PMID 27517492]; USP37 (BioGRID) [PMID 26299517]; USP4 (BioGRID) [PMID 26411366, 30071870].
HDAC2 interacts with USP43 (BioGRID) [PMID 30135474]; USP5 (BioGRID) [PMID 31727867]; UTP20 (BioGRID) [PMID 30737378]; VBP1 (BioGRID) [PMID 24981860]; VCL (BioGRID) [PMID 30737378]; VCP (BioGRID) [PMID 35831314]; VHL (BIND/BioGRID) [PMID 11641274, 15619633, 22286234]; VIRMA (BioGRID) [PMID 29507755]; VPS33A (BioGRID) [PMID 29778605]; VPS33B (BioGRID) [PMID 30737378]; WDR5 (IntAct/BioGRID) [PMID 27705803, 28514442, 33472061, 33601056, 35271311, 35831314]; WIZ (IntAct/BioGRID) [PMID 21258344, 35271311]; WNK1 (BioGRID) [PMID 30737378]; WRN (BioGRID) [PMID 27672210]; WRNIP1 (BioGRID) [PMID 30737378]; WWP2 (BioGRID) [PMID 31048545]; XRCC5 (BioGRID) [PMID 30737378]; YAF2 (IntAct/BioGRID) [PMID 22325352, 27705803]; YAP1 (BioGRID) [PMID 25796446]; YWHAZ (BioGRID) [PMID 30737378]; YY1 (BIND/BioGRID/HPRD) [PMID 8917507, 9016636, 9346952, 11486036, 17827154, 19139378 and 1 more]; ZBTB16 (BioGRID) [PMID 15467736]; ZBTB2 (IntAct/BioGRID) [PMID 26949739, 33301849]; ZBTB7A (IntAct/DIP/BioGRID) [PMID 19244234, 26816381]; ZC3H14 (BioGRID) [PMID 30737378].
HDAC2 interacts with ZC3H18 (BioGRID) [PMID 29298432]; ZC3HAV1 (BioGRID) [PMID 30737378]; ZEB1 (IntAct/BioGRID) [PMID 26949739, 35271311]; ZEB2 (IntAct/BioGRID) [PMID 18182442, 26028330, 34026424, 35271311]; ZFP1 (BioGRID) [PMID 21540836]; ZFPM2 (BioGRID) [PMID 18067919]; ZGPAT (IntAct) [PMID 19644445]; ZHX1 (BioGRID) [PMID 35271311]; ZHX2 (BioGRID) [PMID 35271311]; ZHX3 (BioGRID) [PMID 35271311]; ZMYM2 (IntAct/BioGRID/HPRD) [PMID 12493763, 18806873, 21258344, 23752268, 26949739, 32891193 and 3 more]; ZMYM3 (IntAct/BioGRID/HPRD) [PMID 12493763, 21258344, 28242625, 35271311, 35831314]; ZMYND8 (IntAct/BioGRID) [PMID 25593309, 26496610, 31753913, 35271311]; ZNF217 (IntAct/BioGRID) [PMID 17967884, 18625718, 23752268, 27684187, 35271311, 35831314]; ZNF219 (IntAct/BioGRID) [PMID 26186194, 28514442, 33961781]; ZNF263 (BioGRID) [PMID 32051553]; ZNF318 (BioGRID) [PMID 16469430]; ZNF423 (BioGRID) [PMID 35271311]; ZNF461 (BioGRID) [PMID 16595694]; ZNF512 (IntAct) [PMID 26949739]; ZNF512B (BioGRID) [PMID 24981860]; ZNF516 (IntAct/BioGRID) [PMID 28947780, 35271311]; ZNF521 (BioGRID) [PMID 35271311]; ZNF598 (BioGRID) [PMID 28685749]; ZNF609 (BioGRID) [PMID 35271311].
HDAC2 interacts with ZNF644 (BioGRID) [PMID 35271311]; ZNF687 (BioGRID) [PMID 35271311]; ZNF800 (IntAct) [PMID 26949739]; ZNF827 (IntAct/DIP/BioGRID) [PMID 25150861]; ZNRD2 (BioGRID) [PMID 35271311]; ZRANB1 (BioGRID) [PMID 35944360]; ZYX (BioGRID) [PMID 30737378].
HDAC2 is in a complex with ACTB (CORUM) [PMID 16217013]; ACTL6A (CORUM) [PMID 11238380, 11784859, 14559996, 16217013]; AJUBA (CORUM) [PMID 18805794]; ARID1A (CORUM) [PMID 11238380, 11784859, 14559996, 16217013]; ARID4A (IntAct/CORUM) [PMID 11238380, 14559996, 14681455, 16387653, 20142042, 24189169 and 1 more]; ARID4B (IntAct/CORUM) [PMID 9702189, 9885572, 11238380, 11283269, 11784859, 12724404 and 6 more]; ASH2L (CORUM) [PMID 12670868]; ATR (CORUM) [PMID 10545197]; BAZ1A (CORUM) [PMID 12198550]; BRCA1 (CORUM) [PMID 10220405]; BRCA2 (CORUM) [PMID 11207365]; BRMS1 (IntAct/CORUM) [PMID 11238380, 14559996, 14581478, 14681455, 16387653, 20142042 and 2 more]; BRMS1L (IntAct/CORUM) [PMID 11238380, 14559996, 14681455, 16387653, 20142042, 24189169 and 1 more]; CBX4 (CORUM) [PMID 12700765]; CCNH (CORUM) [PMID 12527756]; CDK7 (CORUM) [PMID 12527756]; CDYL (CORUM) [PMID 12700765]; CHD3 (IntAct/CORUM) [PMID 9804427, 11102443, 12198550, 12453419, 12493763, 14681455 and 7 more]; CHD4 (IntAct/CORUM) [PMID 9790534, 9804427, 9885572, 10444591, 10545197, 11297506 and 13 more]; CPSF2 (CORUM) [PMID 12453419]; CTBP1 (CORUM) [PMID 12700765]; CTBP2 (CORUM) [PMID 12700765]; DNTTIP1 (IntAct/CORUM) [PMID 14681455, 21258344, 21573134, 25653165, 32591534]; DPF2 (CORUM) [PMID 16217013]; EFTUD2 (CORUM) [PMID 12453419].
HDAC2 is in a complex with EHMT1 (CORUM) [PMID 12700765]; EHMT2 (CORUM) [PMID 12700765]; ESR1 (CORUM) [PMID 12527756]; GATAD2A (IntAct/CORUM) [PMID 11102443, 14681455, 16428440, 21734722, 23340908, 23791785 and 3 more]; GATAD2B (IntAct/CORUM) [PMID 11297506, 11756549, 14681455, 16217013, 16428440, 21734722 and 5 more]; GFI1 (CORUM) [PMID 18805794]; GSE1 (CORUM) [PMID 12493763, 16079794]; GTF2I (CORUM) [PMID 12493763]; HCFC1 (CORUM) [PMID 12670868]; HDAC1 (IntAct/CORUM) [PMID 9150133, 9150134, 9150135, 9620804, 9651585, 9702189 and 41 more]; HDAC3 (CORUM) [PMID 11013263]; HESX1 (CORUM) [PMID 11731482]; HMG20B (CORUM) [PMID 11171972, 11207365, 12032298, 12493763, 16079794]; HNRNPC (CORUM) [PMID 16217013]; HSP90AA1 (CORUM) [PMID 12670868]; HSPA4 (CORUM) [PMID 12670868]; HSPA5 (CORUM) [PMID 12670868]; HSPA8 (CORUM) [PMID 12670868]; ING1 (IntAct/CORUM) [PMID 11238380, 11784859, 14559996, 14681455, 20142042, 24189169 and 1 more]; ING2 (IntAct/CORUM) [PMID 11238380, 14559996, 14681455, 16387653, 20142042, 24189169 and 1 more]; KDM1A (CORUM) [PMID 9804427, 11171972, 11207365, 12032298, 12453419, 12493763 and 2 more]; KMT2A (CORUM) [PMID 12453419]; LCOR (CORUM) [PMID 12700765]; MBD2 (IntAct/CORUM) [PMID 10444591, 11297506, 11756549, 12198550, 14681455, 16217013 and 7 more]; MBD3 (IntAct/CORUM) [PMID 9790534, 9885572, 10444591, 11102443, 11297506, 11756549 and 11 more].
HDAC2 is in a complex with MECP2 (CORUM) [PMID 9620804]; MIDEAS (IntAct/CORUM) [PMID 14681455, 21258344, 25653165, 32591534]; MNAT1 (CORUM) [PMID 12527756]; MTA1 (IntAct/CORUM) [PMID 9804427, 9885572, 12198550, 12493763, 12527756, 12920132 and 8 more]; MTA2 (IntAct/CORUM) [PMID 9790534, 10444591, 11102443, 11297506, 11756549, 12198550 and 13 more]; MTA3 (IntAct/CORUM) [PMID 9885572, 14681455, 16428440, 21734722, 23340908, 23791785 and 3 more]; MXD1 (CORUM) [PMID 9150134]; NCOR1 (CORUM) [PMID 11013263]; NCOR2 (CORUM) [PMID 9139820, 11013263, 11731482]; OGT (IntAct/CORUM) [PMID 11238380, 12670868, 14559996, 14681455, 20142042, 24189169 and 1 more]; PHF21A (CORUM) [PMID 11171972, 11207365, 12032298, 12493763, 16079794]; PRMT5 (CORUM) [PMID 11238380, 14559996]; RAD21 (CORUM) [PMID 12198550]; RAN (CORUM) [PMID 12453419]; RBBP4 (IntAct/CORUM) [PMID 9150133, 9150135, 9651585, 9702189, 9790534, 9804427 and 30 more]; RBBP5 (CORUM) [PMID 12453419]; RBBP7 (IntAct/CORUM) [PMID 9150133, 9150135, 9651585, 9702189, 9790534, 9885572 and 29 more]; RCOR1 (CORUM) [PMID 11171972, 11207365, 11516394, 12032298, 12493763, 12700765 and 1 more]; RCOR3 (CORUM) [PMID 12700765]; RREB1 (CORUM) [PMID 12700765]; SAP130 (IntAct/CORUM) [PMID 9885572, 11238380, 12724404, 14559996, 14681455, 16387653 and 4 more]; SAP18 (CORUM) [PMID 9150135, 9651585, 11784859, 12453419, 16449650]; SAP25 (CORUM) [PMID 16449650]; SAP30 (IntAct/CORUM) [PMID 9150135, 9651585, 9702189, 9885572, 11013263, 11238380 and 13 more]; SAP30L (IntAct) [PMID 11238380, 14559996, 14681455, 20142042, 24189169, 33800128].
HDAC2 is in a complex with SETD1A (CORUM) [PMID 12670868]; SIN3A (IntAct/CORUM) [PMID 9139820, 9150133, 9150134, 9150135, 9620804, 9651585 and 20 more]; SIN3B (IntAct/CORUM) [PMID 9139820, 11238380, 11731482, 12670868, 14559996, 14581478 and 4 more]; SINHCAF (IntAct) [PMID 11238380, 14559996, 14681455, 20142042, 24189169, 33800128]; SMARCA2 (CORUM) [PMID 11238380, 12453419, 14559996]; SMARCA4 (CORUM) [PMID 11238380, 11784859, 14559996, 16217013]; SMARCA5 (CORUM) [PMID 12198550, 12453419, 15775975]; SMARCB1 (CORUM) [PMID 11238380, 11784859, 12453419, 14559996, 16217013]; SMARCC1 (CORUM) [PMID 11238380, 11784859, 12453419, 14559996, 16217013]; SMARCC2 (CORUM) [PMID 11238380, 11784859, 12453419, 14559996, 16217013]; SMARCD1 (CORUM) [PMID 11238380, 11784859, 14559996]; SMARCD2 (CORUM) [PMID 11238380, 14559996, 16217013]; SMARCD3 (CORUM) [PMID 11238380]; SMARCE1 (CORUM) [PMID 11238380, 14559996, 16217013]; SMC1A (CORUM) [PMID 12198550]; SMC3 (CORUM) [PMID 12198550]; SP1 (CORUM) [PMID 12670868]; STAG1 (CORUM) [PMID 12198550]; STAG2 (CORUM) [PMID 12198550]; SUDS3 (IntAct/CORUM) [PMID 11238380, 12670868, 12724404, 14559996, 14681455, 16387653 and 4 more]; SYMPK (CORUM) [PMID 12453419]; TAF1 (CORUM) [PMID 12453419]; TAF12 (CORUM) [PMID 12453419]; TAF6 (CORUM) [PMID 12453419]; TAF9 (CORUM) [PMID 12453419].
HDAC2 is in a complex with TBP (CORUM) [PMID 12453419]; TBX20 (CORUM) [PMID 24024827]; TET1 (IntAct) [PMID 11238380, 14559996, 14681455, 20142042, 24189169, 33800128]; TWIST1 (CORUM) [PMID 20714342]; WDR5 (CORUM) [PMID 12453419, 12670868]; ZEB1 (CORUM) [PMID 12700765]; ZEB2 (CORUM) [PMID 12700765]; ZMYM2 (CORUM) [PMID 12493763, 16079794]; ZMYM3 (CORUM) [PMID 12493763]; ZNF217 (CORUM) [PMID 11171972, 12493763, 12700765, 16079794]; ZNF516 (CORUM) [PMID 12700765, 16079794]; ZNF541 (CORUM) [PMID 21573134].